Organism: Rattus norvegicus
Source: Gene Ontology annotations
Aspect: cellular component
Evidence codes: ISO sequence orthology

Genes annotated directly (1):
- Txnrd1: part of, ISO

GO term: thioredoxin-disulfide reductase complex
A protein complex which is capable of thioredoxin-disulfide reductase activity.
Identifier: GO:1902515
Parent terms: is a oxidoreductase complex
